Gene list: weight loss
Species: Homo sapiens
Database: Harmonizome dataset GAD Gene-Disease Associations
Description: Reduction inexisting body weight. (Human Phenotype Ontology, HP_0001824)
Set type: disease
Association: gene-disease associations curated from genetic association studies
Measurement: genetic association by data aggregation from genome-wide association and other genetic association studies

Genes (10):
PLA2G2D, SLC6A2, GRIN1, AR, ABCG5, ABCG8, UCP2, PPARG, HTR2C, PLIN1
